Compound: PD179976
Species: Homo sapiens
Database: Probes & Drugs

Targets (5):
- GRIN2B (glutamate ionotropic receptor NMDA type subunit 2B): biochemical pActivity 7.11; cellular pActivity 6.75
- ADRA1B (adrenoceptor alpha 1B): biochemical pActivity 5.58
- ADRA1D (adrenoceptor alpha 1D): biochemical pActivity 5.58
- ADRA1A (adrenoceptor alpha 1A): biochemical pActivity 5.58
- GRIN1 (glutamate ionotropic receptor NMDA type subunit 1): biochemical pActivity 7.11; cellular pActivity 6.75
